Organism: Homo sapiens
Source: ChEA3 tissue library, cervix
Content: genes co-expressed with the factor in samples of this tissue

Co-expressed genes (300):
RP11-153M7.3, SEPTIN7P2, COL28A1, LRCH3, HERC2P5, GSG1, PRORY, HERC2P8, DNM1P46, RNF32, MBD5, RP11-74M13.4, HTN1, SNX18P12, GFRA1, SUCLG2P4, GPR4, SRP72P2, CHRNA3, P2RX2, UGT1A1, RAMP3, AC138517.6, LAMB4, CATSPER2,
ABCC13, CLN8, RPS11P6, FREM2, RASL10A, WFDC11, LRRTM4, LGALS14, UGT2A1, RP11-542C16.2, MYH13, AC068044.1, INSL3, MYH4, KRTAP5-4, SKA2P1, RELN, MCHR2, ZIC4, OR7E21P, NBEAP1, CCDC144NL, AC126365.1, RP11-417N10.5, SNX18P14,
RBMXP2, FAM197Y2, CH17-125A10.1, RAC1P4, SPTSSB, HAVCR1, RP1-140J1.4, CCDC60, CTD-2349B8.1, NLGN4Y, KRT8P24, SLC39A5, KRT18P51, ATP12A, RP11-262D11.2, HNRNPABP1, GLYATL2, C12orf60, HNRNPA1P43, PPIAP13, LRRC43, ZNF519, EXD1, TTLL10, GOLGA2P9,
ZFP2, NOXO1, L2HGDH, RP11-274B21.12, RP11-805F19.4, AC004076.7, KNG1, TEKT3, LLNLF-173C4.1, DSCAM, NRL, DMGDH, NOTO, AC027612.3, RGS11, BCAS3, RPL12P42, BEST3, RP11-457M11.6, ZNF250, RP4-673D20.3, LRRC37A5P, TUBA5P, PPM1D, POLN,
SNX29P2, EPHA10, NRROS, EEF1A1P5, TMEM67, GP2, NPAP1P2, TBC1D32, PCP4, SUN3, GDF5-AS1, GNRHR2, ASB3, CALM2P2, ZNF552, GCC2, AC007040.11, RP11-553P9.1, DYNC2LI1, RP11-455G16.1, UBAP1L, CYCSP35, RP11-648O15.1, CLUL1, BHMT,
RP11-849H4.2, BDKRB1, TMEM86A, GFRAL, TLR7, RP11-756P10.3, ZNF432, AC074019.2, ZNF543, AC008072.1, PDE1B, KCNMB2, C4orf36, TAF8, AKAP5, FAM180A, ZNF670-ZNF695, PPP1R14BP2, GRAMD4P3, IFT22, CLCN3P1, NPM1P27, ZNF101, CELP, TRIM37,
CPAMD8, ZNF487, AIRIM, KRT8P18, PMCHL2, SLC30A8, ABCC9, KCNAB3, DCC, ANXA2R, ING5, KANSL1L, KRT8P11, ZNF875, NUP42, RP11-231P20.6, NEDD4, TMC1, GREB1, SHISA9, ATP9B, POTEE, RAB36, ILDR1, SHANK2,
CEP112, COL9A1, RP11-302B13.1, CTD-2554C21.2, CFAP54, SLC19A3, CCDC125, HOXC5, OLA1P2, PLA2G4D, NIBAN3, AL354828.2, CTC-429P9.4, LCN12, AC098614.2, OTUD6A, SEPTIN14, ZNF726, AC006486.9, BMP4, ALOX12P2, ZNF485, SMIM22, CTB-50L17.14, IDI2,
CHST12, PTPN7, TRIM61, RBMX, RIC8B, GDPD1, NSG1, AC092933.4, NAP1L1P1, ZNF107, TSPAN19, RPH3A, BMS1P17, ODF2L, ZNF440, GRB14, PARP15, CTC-559E9.6, FANCD2OS, ZNF114, CCDC150, ZNF17, TFDP2, FSD1, LRRD1,
AC145141.1, PANK1, TBXA2R, PDE6A, C1orf50, PNLIPP1, ZFYVE26, TFF1, TRUB2, HMGN2P3, CCDC192, IQCN, B3GALT1, PPM1F, GNGT1, GUSBP5, PRKAB1, ZNF83, ADGB, SHH, C10orf67, ZNF573, MYO18A, AC008132.13, CCDC157,
POU5F1B, CTD-2331H12.8, KANK3, SLFN12L, BCAS1, TLK2, SSTR2, AC136289.1, FSIP2, COX18, VSIG1, YIPF4, SULT2B1, ASTN2, ZNF540, CRCP, OPA3, PLEKHB1, ZSWIM7, TARS3, CXCR5, AC000089.3, DNAI4, ZNF439, BCAS4,
ZNF99, FTH1P2, SUDS3, CTD-3088G3.8, LRMDA, HOXB13, PLEKHM1P1, CRB3, BEND7, MYH3, RP11-229P13.2, PLPPR3, RNF223, ILKAP, ZNF461, FTO, KCNA7, PREX2, POLR2J4, GPR27, ACSM3, MALRD1, ZNF8, ZNF677, FNBP1P1

Transcription factor: ZNF782 (zinc finger protein 782)
